SMARCA4
Homo sapiens, Harmonizome dataset NURSA Protein-Protein Interactions

SWI/SNF related, matrix associated, actin dependent regulator of chromatin, subfamily a, member 4. The protein encoded by this gene is a member of the SWI/SNF family of proteins and is similar to the brahma protein of Drosophila. Members of this family have helicase and ATPase activities and are thought to regulate transcription of certain genes by altering the chromatin structure around those genes. The encoded protein is part of the large ATP-dependent chromatin remodeling complex SNF/SWI, which is required for transcriptional activation of genes normally repressed by chromatin. In addition, this protein can bind BRCA1, as well as regulate the expression of the tumorigenic protein CD44. Mutations in this gene cause rhabdoid tumor predisposition syndrome type 2. Multiple transcript variants encoding different isoforms have been found for this gene. [provided by RefSeq, May 2012] (NCBI Entrez Gene Database, 6597)

Link: http://www.ncbi.nlm.nih.gov/gene/6597
Set type: interacting protein
Association: protein-protein associations by co-occurrence of proteins in complexes recovered using IP-MS
Measurement: protein complex by immuno-precipitation followed by mass spectrometry

Genes (1):
- SMARCD1 (SWI/SNF related BAF chromatin remodeling complex subunit D1)
